pulmonary embolism
Rattus norvegicus, Rat Genome Database disease ontology annotations

An artery disease characterized by a blockage of the main artery of the lung or one of its branches by a substance that has travelled from elsewhere in the body, e.g. a blood clot.

Identifier: DOID:9477
Synonyms: pulmonary artery embolism; pulmonary embolisms; pulmonary embolus; pulmonary thromboembolism; pulmonary thromboembolisms
Parent terms: is a pulmonary artery disease; is a Embolism
Child terms with annotated genes: Schimke immuno-osseous dysplasia (1); pulmonary embolism and infarction (1); Pulmonary Hypertension, Chronic Thromboembolic, without Deep Vein Thrombosis (1)
Evidence codes: IDA direct assay; IEP expression pattern; ISO sequence orthology

Genes annotated directly (48):
- Bhmt (betaine-homocysteine S-methyltransferase): susceptibility, ISO PMID:37203835
- Cat (catalase): ISO from CTD PMID:2510358
- Ccl2 (C-C motif chemokine ligand 2): IEP PMID:16814320
- Ccn2 (cellular communication network factor 2): IEP PMID:19602618
- Col4a1 (collagen type IV alpha 1 chain): ISO from ClinVar PMID:25741868
- Cx3cl1 (C-X3-C motif chemokine ligand 1): treatment, IEP PMID:23578461
- Cx3cr1 (C-X3-C motif chemokine receptor 1): treatment, IEP PMID:23578461
- Dab2ip (DAB2 interacting protein): ISO from CTD PMID:20622881; ISO PMID:20622881
- Dnase1l3 (deoxyribonuclease 1L3): ISO from ClinVar PMID:25741868
- Edn1 (endothelin 1): severity, IEP PMID:20559433
- Eif2s3 (eukaryotic translation initiation factor 2 subunit gamma): ISO from ClinVar PMID:25741868
- Epo (erythropoietin): ISO from CTD PMID:12670338
- F13a1 (coagulation factor XIII A1 chain): ISO PMID:12958612
- F2 (coagulation factor II, thrombin): ISO from ClinVar PMID:25741868 | susceptibility, ISO PMID:25316662
- F3 (coagulation factor III, tissue factor): IEP PMID:27542118
- F5 (coagulation factor V): ISO PMID:14996674; ISO from ClinVar PMID:25741868
- Fga (fibrinogen alpha chain): IEP PMID:22014850; ISO from CTD PMID:10910940; ISO from ClinVar PMID:25741868
- Fgb (fibrinogen beta chain): IEP PMID:22014850
- Fgg (fibrinogen gamma chain): IEP PMID:22014850
- Fto (FTO, alpha-ketoglutarate dependent dioxygenase): ISO PMID:25161014
- Gc (vitamin D binding protein): IEP PMID:17203959
- Hp (haptoglobin): IEP PMID:17203959; IEP PMID:19943874; IEP PMID:22014850; 1 more
- Hrg (histidine-rich glycoprotein): ISO from ClinVar PMID:25741868
- Htr4 (5-hydroxytryptamine receptor 4): ISO PMID:25785024
- Kcna1 (potassium voltage-gated channel subfamily A member 1): ISO from ClinVar PMID:28492532
- Klkb1 (kallikrein B1): ISO from CTD PMID:25339356
- Mertk (MER proto-oncogene, tyrosine kinase): ISO PMID:15130911; ISO from CTD PMID:19028587
- Mfn2 (mitofusin 2): ISO from ClinVar PMID:25741868
- Mmp2 (matrix metallopeptidase 2): IDA PMID:16304337
- Mmp9 (matrix metallopeptidase 9): IDA PMID:16304337
- Mthfr (methylenetetrahydrofolate reductase): ISO from CTD PMID:19123085
- Mybpc3 (myosin binding protein C3): ISO from ClinVar PMID:22958901
- Nos3 (nitric oxide synthase 3): IEP PMID:17219957
- Nppb (natriuretic peptide B): disease progression, ISO PMID:23562569
- Plat (plasminogen activator, tissue type): ISO from CTD PMID:1899825
- Plau (plasminogen activator, urokinase): ISO from CTD PMID:1098216
- Proc (protein C, inactivator of coagulation factors Va and VIIIa): ISO PMID:10936861; ISO from ClinVar PMID:1347608
- Pros1 (protein S): ISO from ClinVar PMID:10613647; ISO PMID:12907438
- Selenon (selenoprotein N): ISO from ClinVar PMID:12192640
- Serpinc1 (serpin family C member 1): ISO from ClinVar PMID:25741868
- Serpine1 (serpin family E member 1): ISO from ClinVar
- Serpinf2 (serpin family F member 2): severity, ISO PMID:12911586
- Sptlc1 (serine palmitoyltransferase, long chain base subunit 1): ISO from ClinVar PMID:11242114
- Tbxa2r (thromboxane A2 receptor): ISO from CTD PMID:7740511
- Tbxas1 (thromboxane A synthase 1): IDA PMID:12639842
- Thbd (thrombomodulin): ISO from CTD PMID:7811989
- Vcam1 (vascular cell adhesion molecule 1): IEP PMID:19915157
- Xdh (xanthine dehydrogenase): ISO from CTD PMID:2510358

Shown not to apply (1):
- F2 : no association, ISO PMID:25316662

Further genes annotated to more specific terms (3):
- Cftr (CF transmembrane conductance regulator)
- RT1-Hb-ps1 (RT1 class II, locus Hb, pseudogene 1)
- Smarcal1 (SNF2 related chromatin remodeling annealing helicase 1)
